Organism: Homo sapiens
Source: Enrichr library Virus-Host PPI P-HIPSTer 2020
Set type: human proteins that interact, or are predicted to interact, with a virus or viral protein
Resource: http://phipster.org/

Genes (17):
- ATM (ATM serine/threonine kinase)
- BRCA1 (BRCA1 DNA repair associated)
- CTNNB1 (catenin beta 1)
- GRB2 (growth factor receptor bound protein 2)
- PAICS (phosphoribosylaminoimidazole carboxylase and phosphoribosylaminoimidazolesuccinocarboxamide synthase)
- SFN (stratifin)
- SRC (SRC proto-oncogene, non-receptor tyrosine kinase)
- STAT1 (signal transducer and activator of transcription 1)
- STAT3 (signal transducer and activator of transcription 3)
- VCP (valosin containing protein)
- VHL (von Hippel-Lindau tumor suppressor)
- YWHAB (tyrosine 3-monooxygenase/tryptophan 5-monooxygenase activation protein beta)
- YWHAE (tyrosine 3-monooxygenase/tryptophan 5-monooxygenase activation protein epsilon)
- YWHAG (tyrosine 3-monooxygenase/tryptophan 5-monooxygenase activation protein gamma)
- YWHAH (tyrosine 3-monooxygenase/tryptophan 5-monooxygenase activation protein eta)
- YWHAQ (tyrosine 3-monooxygenase/tryptophan 5-monooxygenase activation protein theta)
- YWHAZ (tyrosine 3-monooxygenase/tryptophan 5-monooxygenase activation protein zeta)

Gene list: Human alphaherpesvirus 2 DNA packaging terminase subunit 1 (gene: UL15)
